Organism: Homo sapiens
Source: Enrichr library Reactome 2022
Set type: genes taking part in a curated pathway
Resource: https://reactome.org/download-data

Genes (61):
RPS6KA6, NEFL, PRKAB1, GRIN2D, GRIA1, LRRC7, ERBB4, MAPK1, NRGN, ACTN2, CAMKK1, MAPT, GPRIN1, LLGL1, CAMK2G, RPS6KA2, KPNA2, NRG1, PRKAR1B, ADCY8, PRKAR2B, GRIN2A, PRKAA2, PRKCA, PRKACG,
CAMK2A, PRKAG2, CAMKK2, CAMK2B, PRKACB, NRAS, CAMK1, RNASE1, CAMK4, PRKAG3, GRIN2C, PRKX, RPS6KA3, GRIA2, PRKAG1, RASGRF2, RPS6KA1, GRIN2B, PRKAB2, PRKAR1A, GIT1, HRAS, CREB1, PRKAA1, SRC,
DLG1, MPP3, ARHGEF7, PRKAR2A, CALM1, RASGRF1, CAMK2D, PDPK1, MPP2, MAPK3, ADCY1

Gene list: Post NMDA Receptor Activation Events R-HSA-438064
